Interleukin-1 processing
Homo sapiens, Harmonizome dataset Reactome Pathways 2024

Link: https://reactome.org/PathwayBrowser/#/R-HSA-448706
Set type: pathway
Association: protein-pathway associations from curated pathways
Measurement: association by literature curation

Genes (9):
IL1A, RELA, NFKB1, CASP1, GSDMD, IL1B, CTSG, NFKB2, IL18
